TRIM46 (Homo sapiens): relations recorded in curated interaction databases

TRIM46 interacts with AK5 (IntAct/BioGRID) [PMID 16169070]; APEX1 (BioGRID) [PMID 28986522]; APP (BioGRID) [PMID 21244100]; BRCA1 (IntAct/BioGRID) [PMID 22493164]; CBLC (IntAct/BioGRID) [PMID 22493164]; DUSP1 (BioGRID) [PMID 31918570]; MDM2 (BioGRID) [PMID 29295817]; MDM4 (IntAct/BioGRID) [PMID 22493164]; MTNR1B (IntAct/BioGRID) [PMID 26514267]; NFKBIA (BioGRID) [PMID 36064447]; NTRK1 (BioGRID) [PMID 25921289]; OTUD6A (BioGRID) [PMID 23105109]; PHLPP2 (BioGRID) [PMID 35354796]; RNF125 (IntAct/BioGRID) [PMID 22493164]; RNF7 (IntAct/BioGRID) [PMID 22493164]; TBK1 (BioGRID) [PMID 36329446]; TK1 (IntAct/BioGRID) [PMID 21900206]; TRIM67 (BioGRID) [PMID 36215168]; TRIM9 (IntAct/BioGRID) [PMID 22493164]; TSG101 (IntAct/BioGRID) [PMID 19549727]; UBE2D2 (BioGRID) [PMID 29643511]; UBE2U (IntAct/BioGRID) [PMID 19549727]; UBE2Z (IntAct/BioGRID) [PMID 19549727]; UCHL5 (BioGRID) [PMID 23105109]; USP1 (BioGRID) [PMID 23105109].
TRIM46 interacts with USP15 (BioGRID) [PMID 23105109]; USP2 (BioGRID) [PMID 23105109]; USP32 (BioGRID) [PMID 23105109]; ZBTB18 (HPRD) [PMID 16169070].